protection from non-homologous end joining at telomere
Canis lupus familiaris, Gene Ontology annotations

A process that prevents non-homologous end joining at telomere, thereby ensuring that telomeres do not fuse.

Identifier: GO:0031848
Synonyms: protection from NHEJ-mediated telomere fusion
Parent terms: is a telomere maintenance in response to DNA damage; part of telomere capping
Aspect: biological process
Evidence codes: IBA biological aspect of ancestor; IEA electronic annotation

Genes annotated directly (4):
- ACD (ACD shelterin complex subunit and telomerase recruitment factor): involved in, IEA
- DCLRE1B (DNA cross-link repair 1B): involved in, IEA
- TERF2 (telomeric repeat binding factor 2): involved in, IEA; IBA
- TERF2IP (TERF2 interacting protein): involved in, IBA; IEA
